Organism: Homo sapiens
Source: Enrichr library Cancer Cell Line Encyclopedia
Set type: genes highly expressed in a cancer cell line relative to other lines
Resource: https://portals.broadinstitute.org/ccle/home

Genes (38):
SLC6A20, IL36A, ARK2N, CTSE, CYP2E1, LOC100507392, CDKN2B-AS1, RARRES1, SERPINA5, C6orf15, KLK10, GABRP, LOC100507033, PAEP, SOX17, VARS2, VNN1, LOC201651, IMPG1, FGF19, LOC100506797, ESX1, HSD11B1, MUC4, PRSS1,
TXK, PHACTR3, CNGA1, KRT6B, LINC00293, LOC100652770, CDH5, SFTA2, WNT7A, RSAD2, CXCL11, MUCL3, LOC645431

Set: PANC0327 PANCREAS
